# PD086133

Organism: Homo sapiens
Source: Probes & Drugs

Targets (9):
- DRD2 (dopamine receptor D2): biochemical pActivity 7.33
- GRIN1 (glutamate ionotropic receptor NMDA type subunit 1): biochemical pActivity 5.65
- GRIN2A (glutamate ionotropic receptor NMDA type subunit 2A): biochemical pActivity 5.65
- GRIN2B (glutamate ionotropic receptor NMDA type subunit 2B): biochemical pActivity 5.65
- GRIN2C (glutamate ionotropic receptor NMDA type subunit 2C): biochemical pActivity 5.65
- GRIN2D (glutamate ionotropic receptor NMDA type subunit 2D): biochemical pActivity 5.65
- GRIN3A (glutamate ionotropic receptor NMDA type subunit 3A): biochemical pActivity 5.65
- GRIN3B (glutamate ionotropic receptor NMDA type subunit 3B): biochemical pActivity 5.65
- SIGMAR1 (sigma receptor chaperone 1): biochemical pActivity 8.4
